# epidermal cell line

Organism: Homo sapiens
Source: Harmonizome dataset TISSUES Text-mining Tissue Protein Expression Evidence Scores
Set type: tissue
Association: protein-tissue associations from automated text-mining of biomedical literature
Measurement: association by text-mining

Genes (80):
USP1, PTAFR, KLK11, PSMD14, CDK10, JUN, KIR2DL4, ARID4A, ACSM2A, HTN1, EIF4A2, PDCD4, FLG, RPS6KA3, FRMD6, CAT, AK2, FOS, IL1A, ODC1, FOSL1, HRAS, FBLN2, NFE2L2, KLHL2,
AZGP1, MAPK9, PLAU, TNFRSF25, CSTA, AKT1, SAT1, THY1, AIFM1, KLF5, SIK1, POLDIP3, LMAN1, MAPKAPK2, CTSH, IVL, GZMM, HBEGF, CDKN2B, CSTB, H2BC26, H2BC18, H2BC9, H2BC5, H2BC1,
RARB, KRT1, H2BC4, H2BC7, TMEM11, PTGS2, BAG1, NME1-NME2, ASS1, SOD2, KEAP1, MAPK14, NID1, JUND, NME2, DSP, SERPINF2, GJB5, LAMB2, PI3, FGF4, PLA2G1B, CASP8, FADD, NQO1,
PTPA, FYN, KRT14, NFAT5, CXCL1
